Organism: Homo sapiens
Source: MSigDB 2026.2.Hs, GO cellular component

Members (27):
ADAM8, C9orf72, CLN3, CRHBP, FTH1, FTL, GAA, HLA-DRA, HLA-DRB1, HLA-DRB3, LAMP1, LAMP2, LRRK2, MAP1LC3A, MPEG1, NCF1, NCF2, NCF4, NCOA4, PIK3C3, PLA2G5, PLEKHM1, RAB30, RAB39A, RAB39B,
SQSTM1, STX17

Gene list: GOCC_SECONDARY_LYSOSOME
secondary lysosome
Exact source: GO:0005767
